hypopharyngeal lobe
Drosophila melanogaster, Alliance of Genome Resources curated wild-type expression

Protuberance of the procephalon that marks the rudimentary third (intercalary) head segment (Hartenstein, 1993). It first becomes apparent at stage 11 of embryogenesis. This lobe bears the primordium of the posterior pharyngeal sense organ (hypopharyngeal organ) (Jurgens and Hartenstein, 1993).

Identifier: FBbt:00001863
Parent terms: is a developing material anatomical entity; part of embryonic/larval foregut

Genes expressed here (5):
- Dfd (Deformed): (embryonic stage 13, immunohistochemistry); (embryonic stage 11, immunohistochemistry); 6 more
- cnc (cap-n-collar): (embryonic stage 11, RNA in situ) PMID:19196336
- kn (knot): (embryonic stage 10, RNA in situ) PMID:10477305; (embryonic stage 11, RNA in situ) PMID:10477305; 2 more
- Gdh (Glutamate dehydrogenase): (embryonic stage 12, immunohistochemistry) PMID:10992165; (embryonic stage 12, RNA in situ) PMID:10992165
- lab (labial): (embryonic stage, RNA in situ) PMID:2461299
